GO term: protein-containing complex assembly
Species: Candida dubliniensis CD36
Database: Gene Ontology annotations
Description: The aggregation, arrangement and bonding together of a set of macromolecules to form a protein-containing complex.
Identifier: GO:0065003
Synonyms: cellular protein complex assembly
Parent terms: is a cellular component assembly; is a protein-containing complex organization
Child terms with annotated genes: tubulin complex assembly (3); NADH dehydrogenase complex assembly (2); SCF complex assembly (1); cytochrome complex assembly (4); protein-RNA complex assembly (11); mitochondrial respiratory chain complex assembly (5); clathrin coat assembly (1); protein polymerization (6); protein complex oligomerization (1); kinetochore assembly (7); protein-DNA complex assembly (12); proton-transporting two-sector ATPase complex assembly (1); DNA repair complex assembly (2)
Aspect: biological process
Evidence codes: IEA electronic annotation

Genes annotated directly (1):
- CD36_71180 (uncharacterized protein): acts upstream of or within, IEA

Further genes annotated to more specific terms (48):
- ARC1 (Arc1p)
- ARC19 (Arc19p)
- ARC35 (Arc35p)
- ARP3 (actin-related protein 3)
- ARP8 (Arp8p)
- ASF1 (nucleosome assembly factor)
- BNI1 (formin)
- BRF1 (transcription factor TFIIIB subunit)
- CD36_01740 (uncharacterized protein)
- CD36_02140 (ATP synthase complex assembly protein)
- CD36_04230 (uncharacterized protein)
- CD36_15270 (J-type chaperone)
- CD36_17420 (uncharacterized protein)
- CD36_17600 (uncharacterized protein)
- CD36_18520 (mRNA splicing protein)
- CD36_20690 (uncharacterized protein)
- CD36_20950 (U4/U6-U5 snRNP complex subunit)
- CD36_30060 (uncharacterized protein)
- CD36_30090 (chromatin-remodeling ATPase)
- CD36_34770 (uncharacterized protein)
- CD36_35175 (uncharacterized protein)
- CD36_40640 (uncharacterized protein)
- CD36_52750 (uncharacterized protein)
- CD36_52900 (mRNA splicing protein)
- CD36_54240 (membrane insertase)
- CD36_54260 (uncharacterized protein)
- CD36_61330 (uncharacterized protein)
- CD36_62690 (uncharacterized protein)
- CD36_73840 (uncharacterized protein)
- CD36_80980 (uncharacterized protein)
- CD36_82170 (uncharacterized protein)
- CDC45 (DNA replication initiation factor)
- CHL4 (Chl4p)
- DLH1 (recombinase)
- DPB2 (DNA polymerase epsilon noncatalytic subunit)
- HHO1 (histone)
- HTA3 (histone H2AZ)
- MRT4 (mRNA turnover protein MRT4)
- MSS51 (Mss51p)
- PFY1 (profilin)
- POL2 (DNA polymerase epsilon catalytic subunit)
- RAD51 (recombinase)
- RPS28B (40S ribosomal protein eS28)
- SCO1 (Cu-binding protein)
- SMD3 (mRNA splicing protein)
- SUA71 (transcription factor TFIIB)
- SUA72 (Sua72p)
- TIP120 (Tip120p)
